# sister chromatid segregation defective early emb

Organism: Caenorhabditis elegans
Source: WormBase phenotype annotations

Daughter nuclei are deformed and stay close to central cortex, cytokinesis defects.

Genes whose perturbation gives this phenotype (90):
- air-2 (Aurora/IPL1-related protein kinase 2): (RNAi) WBPaper00025054
- bbs-4 (BBSome complex member bbs-4): (RNAi) WBPaper00025054
- bir-1 (Chromosomal passenger complex protein bir-1): (RNAi) WBPaper00025054
- C29E4.12 (Protein FMC1 homolog): (RNAi) WBPaper00025054
- C49C8.6 (uncharacterized protein): (RNAi) WBPaper00025054
- capg-2 (CAP-G condensin subunit): (RNAi) WBPaper00025054
- cdc-6 (Cell division control protein): (RNAi) WBPaper00025054
- cdl-1 (Histone RNA hairpin-binding protein): (RNAi) WBPaper00025054
- cdt-1 (CDT1 Geminin-binding domain-containing protein): (RNAi) WBPaper00025054
- cin-4 (DNA topoisomerase-like protein cin-4): (RNAi) WBPaper00025054
- col-84 (Nematode cuticle collagen N-terminal domain-containing protein): (RNAi) WBPaper00025054
- csc-1 (Chromosome segregation and cytokinesis defective protein 1): (RNAi) WBPaper00025054
- cyb-3 (G2/mitotic-specific cyclin-B3): (RNAi) WBPaper00025054
- eif-3.B (Eukaryotic translation initiation factor 3 subunit B): (RNAi) WBPaper00025054
- evl-18 (Cell division control protein 45 homolog): (RNAi) WBPaper00025054
- F58A4.6 (DUF4807 domain-containing protein): (RNAi) WBPaper00025054
- hars-1 (Histidine--tRNA ligase): (RNAi) WBPaper00025054
- hcp-3 (Histone H3-like centromeric protein hcp-3): (RNAi) WBPaper00025054
- hcp-4 (HoloCentric chromosome binding Protein): (RNAi) WBPaper00025054
- hcp-6 (Condensin-2 complex subunit hcp-6): (RNAi) WBPaper00025054
- his-1 (Histone H4): (RNAi) WBPaper00025054
- his-11 (Histone H2B 1): (RNAi) WBPaper00025054
- his-15 (Histone H2B 1): (RNAi) WBPaper00025054
- his-17 (Histone H3): (RNAi) WBPaper00025054
- his-18 (Histone H4): (RNAi) WBPaper00025054
- his-19 (Histone H2A): (RNAi) WBPaper00025054
- his-2 (Histone H3): (RNAi) WBPaper00025054
- his-20 (Histone H2B 2): (RNAi) WBPaper00025054
- his-21 (Histone H2A): (RNAi) WBPaper00025054
- his-22 (Histone H2B 2): (RNAi) WBPaper00025054
- his-27 (Histone H3): (RNAi) WBPaper00025054
- his-28 (Histone H4): (RNAi) WBPaper00025054
- his-3 (Histone H2A): (RNAi) WBPaper00025054
- his-31 (Histone H4): (RNAi) WBPaper00025054
- his-35 (Histone H2A): (RNAi) WBPaper00025054
- his-38 (Histone H4): (RNAi) WBPaper00025054
- his-39 (Histone H2A/H2B/H3 domain-containing protein): (RNAi) WBPaper00025054
- his-4 (Histone H2B 2): (RNAi) WBPaper00025054
- his-40 (Histone H3): (RNAi) WBPaper00025054
- his-44 (Histone H2B 1): (RNAi) WBPaper00025054
- his-46 (Histone H4): (RNAi) WBPaper00025054
- his-47 (Histone H2A): (RNAi) WBPaper00025054
- his-48 (putative histone H2B 4): (RNAi) WBPaper00025054
- his-49 (Histone H3): (RNAi) WBPaper00025054
- his-5 (Histone H4): (RNAi) WBPaper00025054
- his-50 (Histone H4): (RNAi) WBPaper00025054
- his-51 (Histone H2A): (RNAi) WBPaper00025054
- his-52 (Histone H2B 2): (RNAi) WBPaper00025054
- his-53 (Histone H2A): (RNAi) WBPaper00025054
- his-54 (Histone H2B 2): (RNAi) WBPaper00025054
- his-56 (Histone H4): (RNAi) WBPaper00025054
- his-57 (Histone H2A): (RNAi) WBPaper00025054
- his-58 (putative histone H2B 4): (RNAi) WBPaper00025054
- his-6 (Histone H3): (RNAi) WBPaper00025054
- his-60 (Histone H4): (RNAi) WBPaper00025054
- his-61 (Histone H2A): (RNAi) WBPaper00025054
- his-62 (putative histone H2B 4): (RNAi) WBPaper00025054
- his-63 (Histone H3): (RNAi) WBPaper00025054
- his-64 (Histone H4): (RNAi) WBPaper00025054
- his-65 (Histone H2A): (RNAi) WBPaper00025054
- his-66 (putative histone H2B 4): (RNAi) WBPaper00025054
- his-67 (Histone H4): (RNAi) WBPaper00025054
- his-68 (Histone H2A): (RNAi) WBPaper00025054
- his-7 (Histone H2A): (RNAi) WBPaper00025054
- his-8 (Histone H2B 2): (RNAi) WBPaper00025054
- htp-1 (HORMA domain-containing protein): (RNAi) WBPaper00032270
- kle-2 (Condensin-2 complex subunit kle-2): (RNAi) WBPaper00025054
- knl-1 (Outer kinetochore KNL1 complex subunit knl-1): (RNAi) WBPaper00025054
- lig-1 (DNA ligase 1): (RNAi) WBPaper00025054
- mcm-2 (DNA replication licensing factor MCM2): (RNAi) WBPaper00025054
- mcm-3 (DNA replication licensing factor MCM3): (RNAi) WBPaper00025054
- mcm-5 (DNA replication licensing factor mcm-5): (RNAi) WBPaper00025054
- mcm-6 (DNA replication licensing factor mcm-6): (RNAi) WBPaper00025054
- mcm-7 (DNA replication licensing factor MCM7): (RNAi) WBPaper00025054
- mix-1 (Mitotic chromosome and X-chromosome-associated protein mix-1): (RNAi) WBPaper00025054
- mog-5 (putative pre-mRNA-splicing factor ATP-dependent RNA helicase mog-5): (RNAi) WBPaper00025054
- npp-3 (Nuclear Pore complex Protein): (RNAi) WBPaper00025054
- pcn-1 (Proliferating cell nuclear antigen): (RNAi) WBPaper00025054
- pri-1 (DNA primase small subunit): (RNAi) WBPaper00025054
- rfc-1 (Replication factor C subunit 1): (RNAi) WBPaper00025054
- rnr-1 (Ribonucleoside-diphosphate reductase large subunit): (RNAi) WBPaper00025054
- rnr-2 (Ribonucleoside-diphosphate reductase small chain): (RNAi) WBPaper00025054
- rpa-1 (putative replication factor A 73 kDa subunit): (RNAi) WBPaper00025054
- rpt-6 (26S proteasome regulatory subunit 8): (RNAi) WBPaper00025054
- scc-3 (Cohesin subunit scc-3): (RNAi) WBPaper00025054
- smc-4 (Structural maintenance of chromosomes protein 4): (RNAi) WBPaper00025054
- top-2 (DNA topoisomerase 2 top-2): (RNAi) WBPaper00025054
- twk-26 (Potassium channel domain-containing protein): (RNAi) WBPaper00025054
- W02D9.2 (Protein YIPF): (RNAi) WBPaper00025054
- Y71H2B.2 (Phosphorylated adapter RNA export protein): (RNAi) WBPaper00025054

Identifier: WBPhenotype:0000772
Parent terms: is a chromosome segregation variant; is a cytokinesis defective early emb
